# lipid A-core heptosyltransferase activity

Organism: Pseudomonas aeruginosa PAO1
Source: Gene Ontology annotations
Aspect: molecular function
Evidence codes: ISS sequence or structural similarity

Catalysis of the reaction: galactosyl-glucosyl3-heptosyl3-KDO2-lipid A-bisphosphate + ADP-L-glycero-beta-D-manno-heptose = lipid A-core + ADP + H+.

Genes annotated directly (2):
- waaC (heptosyltransferase I): enables, ISS PMID:9171387
- waaF (heptosyltransferase II): enables, ISS PMID:9171387

Identifier: GO:0071968
Parent terms: is a lipopolysaccharide heptosyltransferase activity
